axonemal doublet microtubule
Drosophila melanogaster, FlyBase phenotype annotations (phenotypic class, or the anatomical structure affected)

Genes whose perturbation gives this phenotype (1):
- cmb (combover): cmb<KO> PMID:40396915
